Organism: Escherichia coli K-12 MG1655
Source: iModulonDB, dataset precise815
Method: independent component analysis of an RNA expression compendium
Expression variance explained: 0.65%

Member genes:
- malQ (b3416): 4-alpha-glucanotransferase [Carbohydrate transport and metabolism]
- malP (b3417): maltodextrin phosphorylase [Carbohydrate transport and metabolism]
- malS (b3571): alpha-amylase [Carbohydrate transport and metabolism]
- malG (b4032): maltose ABC transporter membrane subunit MalG [Inorganic ion transport and metabolism]
- malF (b4033): maltose ABC transporter membrane subunit MalF [Carbohydrate transport and metabolism]
- malE (b4034): maltose ABC transporter periplasmic binding protein [Inorganic ion transport and metabolism]
- malK (b4035): maltose ABC transporter ATP binding subunit [Inorganic ion transport and metabolism]
- lamB (b4036): maltose outer membrane channel/phage lambda receptor protein [Cell wall/membrane/envelope biogenesis]
- malM (b4037): maltose regulon periplasmic protein [Function unknown]

iModulon: MalT iModulon
Regulator: MalT
Category: Carbon Metabolism
Overlap with the known regulon: precision 89%, recall 100%
